# BICR31

Organism: Homo sapiens
Source: Harmonizome dataset COSMIC Cell Line Gene Mutation Profiles
Set type: cell line
Association: gene-cell line associations by mutation of gene in cell line
Measurement: gene mutation by data aggregation

cell line derived from upper_aerodigestive_tract (Cancer Cell Line Encyclopedia)

Genes (244):
SERPINA11, DUSP19, HEPHL1, BOD1L1, MTSS2, TJP3, AHNAK2, SLC36A2, ADAMTS18, SLITRK2, KCNA1, CDC42BPG, KIF15, NUDT14, VWA5B2, ZNF547, CCDC144A, MEGF6, OR51Q1, ADGRL1, RFTN1, TSPAN12, MLF2, FZD10, UBE4B,
MTMR8, ADH5, ZNF730, KDM4A, SYNE1, ZNF584, KIR3DL2, TMEM37, MTRF1L, CAPN10, PRG4, UBE3D, DOCK10, SMAD4, CCDC144BP, RAD54L, ADAM18, COL6A3, CARD10, THSD7A, BPIFB2, AKAP9, DSC1, IFT46, OBSCN,
CARMIL2, LRRK1, CRISPLD1, OR1S2, SCYL1, PRKDC, SULT1C3, DNM2, CCDC180, PC, NAALADL1, GART, COA7, ADSS1, ZDBF2, RPS27A, PLIN4, ITGB6, SVOPL, PAQR3, MAGEB5, GGT5, HIPK1, SLC6A3, MYBPH,
SEZ6L2, CEP192, GEN1, ZNF100, SLC1A3, WDR13, BLTP3B, SLITRK6, HDAC5, BBS4, TRPS1, TREH, PLXNA2, XIRP2, ATXN3, NKD1, OTX2, ALPL, GAK, PRRT3, ZXDC, MAP4K1, IBTK, TUBB8, NCOA3,
PRODH, NACA, ITGAV, PAGE1, COL9A2, SCD5, MMP11, ADPRH, MRPL28, SPRED3, UBASH3B, PRR14, OR8B8, LIFR, ESS2, APOL3, B3GALNT2, SLC75A1, RHOJ, MYBL1, AKAP1, ZNF679, TAPT1, CCDC77, GOLGB1,
CAPN3, NUP155, CLEC4F, PKN3, PCDHGB2, GRIK3, ACTR6, ARPC1A, PRX, TSHZ2, TBXA2R, NCK1, FMNL2, SLC60A1, RASAL3, EGF, LRATD2, FNDC1, PDE4B, FOXA3, FANCM, APTX, SLC26A8, NBPF3, PPFIBP2,
PLSCR3, PRKCZ, HYCC2, SLC11A1, HEBP2, FOXF1, PKD1L3, TCF25, MYH1, METTL1, G6PC1, RAPGEFL1, F2, SLCO1B7, L3MBTL3, CBFA2T2, KCNT1, NLRP13, GLCCI1, TP53, ABHD6, COL20A1, ZNF732, FCGBP, DSCAM,
SLC12A5, TTC3, BICD1, PRPSAP1, SNAPC1, LRRTM1, SYNE2, SETD1A, SRPK1, IGSF10, CTU2, ANKRD30B, SLC12A6, GRM5, TAS2R7, CLDN6, ZBTB38, PKD1L1, NAT10, HCRTR1, HTR6, PDE3B, PAMR1, SPHKAP, UBAC2,
LRRCC1, SNTG2, CCHCR1, CC2D2B, LILRB3, STBD1, TMEM74, GJA8, KCNB1, UNC5A, ABCB1, DNAH9, DST, PLXNA3, CCDC69, ADCY9, PCLO, SMG7, BSDC1, PARVA, NPHP4, GPATCH3, USP50, WFIKKN1, PRSS36,
GRM6, ZG16, RBM43, CA10, FAT1, MEFV, PROC, TRDN, CNTNAP4, SLC41A3, PYGO1, RECK, DLG2, CARMIL1, KRTAP4-5, PPP1R16B, PLA2G4E, NOS1, TRPA1
